artery disease (part 2 of 2)
Homo sapiens, Harmonizome dataset GWASdb SNP-Disease Associations

A vascular disease that is located_in an artery. (Human Disease Ontology, DOID_0050828)

Link: http://jjwanglab.org/gwasdb/gwasdb2/gwasdb2/go_trait/DOID:0050828
Set type: disease
Association: gene-disease associations by manual GWAS curation
Measurement: genetic association by data aggregation from genome-wide association and other genetic association studies

Genes, continued:
SPTLC1, SLC4A10, SF3B4, PRPF6, MTDH, SMCP, PGLYRP3, CDC42BPA, SH3RF1, LRRC55, LMNTD1, BEND3, MEST, BCL2, NUP98, ZNF536, GIT2, FN1, PLD5, ISM1, SEMA6D, SLC9A4, FURIN, LOC285627, GLIPR2,
TSPO2, MCOLN2, SUFU, AQP4-AS1, FUT9, ZFP14, UBQLN1, ARFGEF3, EML5, AKAP6, SUCLG1, CD5L, LOC100130301, SNTG2, ZNF221, SNHG29, DOCK2, LOC339166, CAPS2, ODR4, AGO2, IDI2-AS1, PHB1, EPC1, ADAMTS2,
CDH9, FIG4, SLC1A1, PHF10, UMODL1, BLTP2, MPV17, CCDC3, SLC18A1, CCHCR1, IAH1, RASGRP4, RASGRP3, TPTE2P1, PROCA1, ZFP64, PUM3, ZNF366, USP2, TMCO1, SLC4A1, PKD1L1, ZNF213, CRTAC1, ADRA1D,
SLC39A11, ATXN3, PLEKHO2, TFPI, SF3A1, MYO1E, SLC5A9, SPRR2B, FAM234A, KLHL3, BARX2, CLINT1, HEATR5B, SLCO2B1, PIGM, SLC26A6, BTLA, HIF1A, CMTM7, CLCN3, STYK1, EPB41L4B, USP47, DHODH, CENPQ,
OR51E2, WDR4, SYT6, LINC00474, CLTB, SPG7, CHRM2, RHBG, TEKTL1, ARPP19, ZNF783, RNF125, PTGER3, GRM4, FERMT2, ACOX1, ZNF534, EIF3L, BCAS4, TDRD10, TSG1, NLRP9, GABRA1, NAB1, UBE4B,
NXPH1, DNAJC10, RGS13, DDX56, ITIH1, PSMD14, WWC2, DUSP14, ABLIM2, IRAK3, HAUS8, AKT3, ANO10, SNX18, CSGALNACT2, PREP, SORBS3, IDNK, TRIM6, CALHM1, AMZ2P1, SLC12A3, LHFPL6, KCNJ1, NECAB1,
KLHL5, TRAPPC8, LINC00305, MTAP, TPRG1, PARVG, IBTK, ST3GAL5, OR5V1, NAA60, PPP2R5E, FCHO1, PLA2G2C, ATG5, RHOBTB2, CPA6, REST, ACTR1A, LNX1, MYOF, PLPP4, INTS12, CDC20, MPL, SATB2,
ANKRD11, CR1, ENOX1, CCDC180, UNQ6494, ADD2, PROM1, YAE1, CD6, CDK17, MEF2A, DGCR2, RASSF3, HADHA, PCSK7, DNAJC11, APOL4, CFAP221, RALA, TEAD1, SNHG11, MIR1-1HG, GLRX, CHDH, ANK2,
LRRIQ3, STYXL2, ARID5B, FAM114A1, PZP, CCDC88A, COQ7, FANK1, FTCD, USP13, MAP3K5, SEC61B, RAB6B, WIPI1, ATRN, CAP2, MAPK10, MCMBP, RASSF6, GPR158, TMEM120B, STAC, SLC25A24, SEMA3C, PRP4K,
LINC01600, DRC8, NWD1, DDX20, ANO6, CHRNB3, PCM1, CLDN10, GNRHR, ELK3, SELENOI, RBBP4, RAP1GDS1, TRIB2, EEF1A1, ETV6, GDF2, UQCC2, TTC39C, H1-8, SLC68A1, PPP1R36, RPH3AL, LSAMP, GAD2,
IDI1, DCHS1, ZC3H11D, MTBP, BTNL2, LOC100129620, PAIP2B, NAV1, IL16, SACK1B, OTOG, IL21R, LPAR6, INTS3, EGFEM1P, ZSCAN32, ASB2, LOC100132891, MAST3, LGR5, RPS6KA2, SLC5A6, PRUNE2, NOL9, SLC6A5,
VAMP3, CD163L1, SORBS1, WNT7A, CPM, IL4I1, PRDM10, CYLD, INPP5F, STOML3, VPS53, DYNC1H1, PPP2R1B, TANC2, MIA2, COL28A1, SLFN13, CSGALNACT1, SIK2, LEPROTL1, ANO2, ARID3A, TSPAN15, HOMER1, CAPN13,
GBGT1, UNC5B, C6orf47, TENM2, ZBTB42, MYEF2, EFEMP2, TIPRL, PLSCR4, GNAT3, THSD7A, C19orf12, CTR9, ANKRD36B, BCL2L2, ROCK2, ZNF334, BASP1, CCDC149, RAX, CXCR2, DTNA, IL4R, PHTF2, LOC100506127,
PARD3, PRAG1, XPNPEP1, DNAH17, NINL, ANK1, GDNF, MMS22L, NPPA, HNF4G, DUOX1, AP3S2, CALM1, BBX, NEK8, PCBP3, DELEC1, UBA2, ZNF804B, LOC100507424, LEKR1, BMP1, AUNIP, POU1F1, MESD,
NTN1, PART1, SP140L, BPIFB2, JPH2, MMUT, MATCAP2, ING3, EEF1E1, UGT1A6, EPAS1, PPM1K, CALD1, CPAMD8, SHROOM3, NLRP4, CDIN1, PDK4, CSF3R, LOC100506289, KLK2, C1S, BARD1, NETO1, SPMAP2L,
CROT, ATRAID, GCDH, TFEB, LRRC4B, CRMP1, PIKFYVE, DEF6, CELF5, LOC285000, MYRIP, MMP16, NUP62, ODAM, AURKC, FER1L6, CNGB1, CEMIP, ILDR2, CASP3, ARHGEF4, SLC13A5, EBF2, LRFN5, CYYR1,
MAP4K3, TRIM17, C9orf72, DMGDH, PHYH, VDR, EMILIN2, BCKDHB, STRBP, PNOC, CMBL, TLE3, ZNF415, DACT3, TMX4, RNLS, ME2, FSCN1, PLXDC1, YIPF1, NAA50, ARHGAP20, EXOC6B, CLASP1, NLRP11,
MYO18A, LOC285692, CWC22, PSD4, MRGPRE, XPO4, CDSN, MPPED1, ALG9, CCDC190, CPEB3, SLC2A14, MCPH1, PARVA, BRSK2, SVOPL, CLVS2, SEMA6A, LIPI, CD59, MTFR1L, ALPK2, KIZ, DICER1-AS1, DHX57,
ID4, TEX10, SGSM1, TRAPPC12, LRRC74A, SEC23IP, PROS1, BEAN1, VCAN, GEMIN6, PBX3, SLC1A3, SPRR2D, HEPACAM2, EXT2, TUBGCP3, PSMG4, CATSPERE, KCNK10, CPQ, TLX1, INKA2, ZNF555, ST6GALNAC5, RMDN2,
GPR148, FAT1, LRRC20, NKAIN3, LOC100507501, GTPBP4, CAST, RFLNA, RGS7BP, PDGFRA, ZBTB7C, HACD3, USF3, PREX2, THBS4, EMX2OS, ECT2L, CFAP61, TOR1A, SKIC8, ZNF676, ZMYND8, SPRR1B, SIGLEC10, TSNARE1,
NF2, TSPYL6, LOC644662, BLNK, SMYD4, GNG12, SLC25A44, RET, PNKD, CAPN9, TRPV4, PLA2G4E, HGSNAT, TP53, DSTYK, CEP89, SMARCD2, NEDD4L, ADGRG7, SLAMF6, CHCHD6, CAMKMT, CARD11, CDH6, PPP1R18,
LINC00540, TBC1D8, ATF5, NXPH2, HS2ST1, FIP1L1, DDX52, KCNIP3, EGLN3, SLCO4A1, OTOA, IDI2, PTPRE, SAFB, TMEM121B, ICA1L, UBE2K, STAT1, LENG8, CNRIP1, PDE11A, GNA13, STOX1, SCML4, IQGAP2,
UOX, MAPK9, LRRC43, ORC4, MTO1, CCND2, LOC399715, MREG, ITGB1, ZMIZ2, LMO1, RALGPS1, P2RY12, TMEM169, GPM6A, FRAS1, SP4, ZNF26, IGFBP7, BCL2L11, TTC1, STK35, SRPRB, PSMD11, FLJ40288,
SEMA6B, IFTAP, CA12, ANKRD55, GAD1, NCOA2, SENP3, EXOC6, SUCLG2, ADGRV1, IFNAR1, PCCA, TRAPPC6B, SUGCT, ASRGL1, SERINC5, DGKH, XRCC5, GMDS, ZNF516, ADAM28, DIRAS2, KANK1, NMUR2, MB,
MED12L, ATAD2, PLEKHA5, MPRIP, MAP1B, SAMD5, TYRO3, HABP2, TMEM165, RNF216, KDSR, DNAH8, PRCD, NXN, DENND1B, MELTF, ZNF84, TNFSF8, ZNF485, IKZF2, BRINP2, SSC5D, CALCRL, KCNK17, SPTB,
UST, ITGA1, C5orf34, PHF13, FLOT1, AGTPBP1, TMCO4, RIN3, TMEM45B, GCNT1, NF1, SPACA3, DENND1A, VWC2L, ZNF891, PIGR, FSTL1, CEP164, ALKBH8, ATP6V1A, AOX2P, IK, MRTFA, MED27, HOOK3,
PPP1R13B, CD38, MBL2, KIF26A, TUBD1, DNAH9, NCK2, STC1, SAMD3, SPMIP2, ZDHHC21, PGBD5, SHISA9, CFAP36, GABRR2, STAT3, FAM178B, CR2, ZMYM5, DPYS, MSH2, PRKG2, SYK, LIG3, PPP2R2A,
MARVELD2, SAFB2, BORCS8-MEF2B, TGM6, RHPN2, FAM241B, LOC100507462, ATE1, DHX32, SLC15A1, CTBP2, EPHX1, SINHCAF, SCG3, SGSH, PKN2, SACS, PHGDH, CHST8, DCAF4, STK33, PDE7B, FYB1, IGF2, LOC644838,
PPP6R3, GINS1, EDN3, LOC100507195, CLEC4M, NIPAL3, CCDC59, PLA2G4C, PCGF6, SHC4, ZHX1, GALNS, FRMD4B, SRPK1, LINC00470, ST6GAL2, NCBP3, CDKL1, MAK, TIMELESS, HS3ST1, PKNOX1, ART1, LINC00507, PAX4,
CGAS, IFI27L1, NAT10, CDKN1A, MCM10, BPIFB4, VPS50, PLCH1, QRFPR, ABCA5, SCNN1G, ZNF326, SLC25A37, BAIAP2, PDSS2, CCDC85A, LOC729950, ZBP1, CCDC68, UBE3C, PLEKHS1, RBFOX2, LOC100131347, CPE, AGXT,
SMOC1, PTX3, CDH2, GRIP2, JAKMIP2, NCKAP5, EPDR1, TNFAIP6, LINC00343, USH1C, PEX7, SCFD1, AP1M2, MAPKAPK2, ERC1, RYBP, FAM81B, EXOC5, GAPVD1, COG5, ZNRF3, DIRC3, XYLT1, GALNT6, CTNNAL1,
KRT13, UTRN, THAP2, ADAMTS9, KIFBP, SKI, ZNF462, DDX42, PTPRB, ATF6B, U2AF1, DDX60L, CYBA, IFT43, SFMBT1, TSG101, GBE1, WDR19, MAP3K8, SAMD4A, HLA-DPB1, E2F1, KRT1, MED24, TBC1D20,
ZFR2, LOC253573, HTT, RAB4A, PCSK1, CDK15, SRSF7, CARF, FGD6, BNC1, ERI3, ADAM33, SPEG, TATDN1, HACD4, LDLRAD3, ESD, RBM18, STX17, SH2D4A, GFRA2, TRIB1, PEX5L, TTC6, SLC15A4,
SLC6A2, GPATCH2, ANLN, AADACL4, IQSEC1, CMAHP, FAM149A, STRADA, CYP3A4, ARHGAP6, IDO1, KRT82, LIPF, LCOR, ELP1, ABLIM3, NWD2, KCTD18, PSMC5, HCG23, AK9, UBASH3A, PCGEM1, SNTB1, SOHLH2,
PHRF1, CD48, FARP2, MAST2, LMO2, METTL25, LY6E, SLC38A3, TRIM22, MAPK4, CORO7, RAB31, REEP1, VPS13D, NPY, MAB21L4, HEG1, TMC3, SUN5, AP1S3, CLDN24, ADCY9, GARRE1, TCTN3, AKNA,
GNA14, CAVIN3, TNFRSF10B, GLRA3, BBC3, ABCA9, MEIS2, TEX36, CYP3A43, CBFA2T2, WASF3, ESRRB, BMPR2, MRE11, FBXO5, TMEM8B, DCAF5, CDYL, EGFR, MORN1, ZNF580, GPR139, CWC27, RHBDD1, LAMP1,
IPO8, PIK3R6, LOC100506023, TRAF1, FGFR1, ADORA1, KLHDC10, MLLT3, CELSR1, ADGB, CABS1, WSCD2, NIPBL, LOC285768, PDILT, POU4F3, PRRX2, WDR90, SYT14, RETREG1, TECTA, TLN2, CGNL1, AADAT, TMEM52B,
MTA3, GYPA, ZAN, PTPN5, NUDCD1, LOC100129636, CASP9, FGF17, RFTN1, LOC100507205, BPIFB3, PPP1R17, HCG26, ROR2, CMC1, XRN2, HK2, EVA1C, HAND2-AS1, TRIM40, PDIA3, DPP4, STAT5B, URM1, BID,
KLHL8, OR6X1, MOB3B, TP53BP1, TMTC2, HLA-DQA2, SCARF2, SLC12A5, TRIM8, RAB40C, TMEM175, NLRP5, MACC1, TUSC3, EHF, DDX39B, ABRACL, NFKBIL1, LOC645949, DHRS12, KIAA0408, OSBPL8, CEP55, HDC, RSRP1,
PIK3C2B, AKR1C8, FAM76B, DCST1, GPHN, RBMS2, RNH1, PGBD1, SUPT3H, NQO1, GOLM2, SP110, PLEKHM3, NOL4, SYN2, TMEM128, PCSK6, ZEB2, PTDSS2, GREB1, FAXC, CAMK2D, PLA2R1, TIMP2, TMEM87A,
SCG2, ZNF23, CEMIP2, STK31, PDE6C, LRRK2, PSMB9, CWF19L2, CHST11, LOC100506272, DYNC1I1, CHRNA5, CC2D1A, KIF18A, NDUFAF6, ATP8B3, TXNL4A, MX1, WDFY2, ZNF311, ADSS2, TM6SF1, NFASC, FLNB, UQCC1,
HAGH, CEP112, MAGI3, KRT83, SLC16A6, CHORDC1, TRPC4, GCLC, GULP1, GABRB2, RFX2, NRG4, ANKRD42, MMP20, TGFB3, NUMA1, SEMA3A, SMG7, GZMK, LOC100131691, INS-IGF2, SLC8A3, SACK1F, CDAN1, NOVA1,
EMP2, MYO1B, ITPR1, SMPD1, LOC100507560, NTF3, LOC441035, ADAMTS3, PIGL, B3GAT1-DT, CATSPER2, WDR76, TGM7, SUMF1, GLI3, TET3, PPARGC1A, PLAUR, CYP2B7P, POMT2, CPLANE1, PIP5K1B, LYAR, LOC645177, RAD54L,
PPP2R5C, LINC03033, MBNL2, DHX16, LOC646736, CEP57, IDUA, LINC00309, ANO1, FAM53B, P2RY6, PIK3CD, CHST3, NOC3L, SUSD5, NRM, TLR3, COMMD1, NRCAM, METTL24, GALNT5, NFAM1, CCDC69, MPZ, LCMT2,
ANG, GABRB3, ACBD3, HLA-DMB, SLC6A20, JAG2, SLC45A2, FLJ33534, FAM124B, ITGA6, RRM1, MAN2A2, PSMB8, SOAT1, TARS1, CISD1, VASH2, ENAM, APP, UCP1, ABCC13, PPP1R37, GATA2, SIM1, OLFML1,
PON2, ZDHHC23, CACNA1S, CTTNBP2NL, ECSIT, DTL, UTS2B, TTLL8, CCDC73, ADAMTS13, E2F7, ROBO4, CCDC102A, BAZ1A, CCDC88B, SHLD2, TPP2, RXYLT1, ITGB1BP1, ZSCAN29, POLR1H, TTLL1, ASGR2, TIMM22, RTP4,
CFAP95, FAM47E, RSPH1, KPNA7, ZMYND11, POLG, CYRIB, RASL10B, NDRG1, RGSL1, LNX2, CNOT12, LAPTM4B, TMCC3, ADAMTS5, ZCCHC4, UBD, ZNF611, RAPGEF3, ARHGAP31, SCIN, TTLL6, TMEM105, LPCAT1, ABHD17C,
SEC11C, AKAP5, NUAK1, DDX31, TAFA2, CYP4F11, CDH12, KIAA0930, C13orf42, FARP1, BDH1, EXOC2, CAMK2A, CNTN2, INTS7, OSBPL3, RASA3, HPSE2, SOST, CACNA1D, OTX2-AS1, EBF3, CACNG3, HEXB, C5,
ADRB1, COL22A1, HECW1, FBXO7, RELCH, SPECC1L, LMOD1, TNKS, YTHDC1, GRAMD1B, TESMIN, C14orf132, NRG2, RHOJ, TRIM23, DHX37, PPWD1, DTX1, SFT2D1, SLC14A1, PAX6, ARHGAP12, FXN, INSC, ZFYVE1,
PARM1, POLR1HASP, M6PR, PRKCQ, ADORA2B, RGS9, OSTF1, MACF1, DRC9, DHX33, USP44, ZNRF1, AOX1, FMN1, REXO2, DCLK1, EPHB2, CUX1, WDR86, C9, KRT85, STK3, FAM184B, VRK1, CD163,
CRACD, ITPRID1, CHMP4C, DSC1, WT1, PAFAH2, SLC13A3, LOC100506851, TOP3B, KCNK9, NRAP, FOXA1, HMGCLL1, SH2D5, LINC02393, SSBP3, TRABD2A, COL6A3, SLC17A8, ELANE, LUZP1, PAPLN, PGM2L1, KCNQ2, RING1,
ZBTB1, DEMA1, RIPOR2, ATP2A3, CC2D2A, ZNF665, LTF, SPATA13, TH, GATA6, PCAT4, JHY, CFB, CCDC170, ITGB6, TBX18, CYP4F3, CASQ2, SBNO2, PRKCG, ARSG, PEX13, LINC01121, FREM2, RUNX2,
SHF, KCNJ6, BCHE, BMP4, PAK4, ADGRL4, SLC8A1, PCYOX1, SOS1, KRT80, DNAJC15, NHERF1, TRPC3, ERP27, NME7, CHST9, SCNN1A, MAT1A, CSF2RB, NR1I2, TEAD4, APC, PTPRS, LINC00548, CASS4,
MYL12A, NEK6, FER, LRRC2, DSG4, NAT1, KCNC2, EIF4E3, REXO6P, CERKL, PLEKHA3, SLC4A4, IL40, PARD6G, MBD5, ADAMTS8, XKR5, TLL1, PHF21A, TSPAN18, OR1I1, RNF123, TLK1, HNF1B, KDR,
LOC400794, HMCN2, SEC22B, GPR156, PADI1, CALN1, HAPLN1, TRIM32, USP10, NR3C2, NTRK3, RSU1, VSTM4, ATP2C2, LOC340357, TTN, CDH17, PPP2R2B, DMRT3, LLGL2, TBC1D9, TTC28-AS1, TRPM8, RORB, ADAMTS17,
BUB1B, ENPP4, ACTR1B, ABCA13, RAB20, PLOD1, GABRP, VPS4B, ANXA5, EIF4G3, LIN7A, SEL1L2, SLC18A2, BZW2, PDLIM5, FKBP5, ABAT, SCLT1, ATP6V1B1, CTTN, MAP2K2, IRS1, RCAN1, GJB2, MC2R,
TTC19, URGCP, CCDC148, SQOR, AJAP1, ABR, PDS5A, PAN3, GUSBP11, ANO4, TSC22D1, TARS3, BTBD9, RNF26, SH3RF2, ATXN7L1, GLP1R, ACOT12, BLZF1, TMEM213, SKAP1, EDEM1, HGD, SRP19, PCDH7,
MAN1A1, TNC, DNAH14, FARS2, IL5RA, EVI5L, CENPK, RHOT2, MS4A1, SLC25A21, CNTLN, KRT4, LRRC8D, XIRP2, LHCGR, MYB, EIF6, NR2C1, FMO2, KIF2B, DPPA4, KCNV1, TRIM10, MAP3K14, TNFAIP8,
CFAP46, NREP, DKK3, SOX2-OT, WLS, RPAP3, LRBA, CLIP4, KMO, ZHX3, ZNF45, BCL2L15, ZNF784, NELL2, VPS13B, SCN2B, NR4A3, GTF2A1L, C16orf78, NDUFS7, LHFPL2, LOC728755, UTP15, GAL, SULT1B1,
ADAMTS18, NBN, ROR1, CMTR1, SCLY, HSP90AA6P, FRA10AC1, CELF3, ATP6V0D1, PLAGL1, GUCY1B1, SYNPO2, TRIM39, CD86, CPT2, ZNF182, PLEKHD1, GAK, MIR3936HG, SLC22A4, SIRT3, PDCD10, IQUB, COL6A6, SLC2A8,
PXDN, C12orf56, GAS7, CLIP1, IPMK, LAMA4, POC5, OR52H1, PDZRN4, TPGS1, ABCG1, TIE1, MTUS1, NRIP1, CYP46A1, TRIM24, HPCAL4, INAVA, MAPT, LGR6, DHCR24, DHCR7, DMRT1, GM2A, LRRC27,
ILDR1, GPX5, ADK, ELOVL7, OVCH1, SLC35D4, CACNG2, ZC2HC1B, TAB2, EGF, MDS2, GLDC, VAMP8, UNC5D, PCDHB7, NCF4, AGBL4, SNX10, ELSPBP1, ZNF189, CRADD, KNTC1, ANXA13, LINC00290, RCAN3AS,
ANXA3, ITPKB, FER1L6-AS1, CNPY3, CAB39, CIITA, PRELID2, IMP4, CRAMP1, ZNF775, C1QTNF2, UBA3, LEMD1, SLC2A11, PGRMC2, METAP1, BFSP2, BCAR3, ST8SIA2, SLC25A48, CRACR2A, SNAPC3, LOC339862, FILIP1, TPR,
GNAQ, PUS7, ENPP5, TMEM238, CPXM2, SFTA2, TADA2A, HSD17B14, GPRC5D, ZCWPW2, RNF11, RBPMS, FGF7, SLC4A2, NDUFC2-KCTD14, ZDHHC7, LGALS3BP, PPP1R12A, PRR5, HPCA, PIK3R1, TFRC, MFAP2, PANK3, C20orf96,
ZNF83, SEC16B, OR56A4, CARNMT1, OPA3, HIP1, ARHGAP8, SLC16A12, PYGL, NCS1, PLIN3, LOC100505921, ZNF716, LAMC3, ATP8A1, LGI1, SERPINF1, PCCB, GDI2, GALNT12, MED16, LOC388813, RGL4, OPN1SW, TOX,
RGS8, CLK3, ELF5, C6orf15, ZNF331, EPN2, MYOM2, MLYCD, TBC1D22A, LOC100506016, ARID3B, MNAT1, AFG1L, SNAP25, FETUB, FLJ45872, NBAS, EDNRB, CRX, HRH2, CASKIN2, RSPO2, STX2, ZCCHC14, CAMK2G,
CES4A, ATP6V1G1, PADI4, SLC44A4, TAF5L, MTMR9LP, HHLA2, NFKBIZ, PRPSAP1, TESPA1, ATP6V0D2, LOC646762, ARAP2, LOC729911, DROSHA, CDK14, MTURN, GARIN1B, MPP4, VCL, GLDN, VAX2, ELP4, ZNF592, ACAT1,
ZNF529, FAT2, KCNIP1, OTOP1, EDC3, UBL7, OR5AK2, SLC22A2, LMNB1, PRKCB, IRF2, GPR65, GLTP, ZFAND3, EGFL7, EIF3H, BANK1, ADPRHL1, ATP6V1H, NFKB1, DNAJC24, SLCO2A1, ENOSF1, SCARA3, CLRN1-AS1,
DNAJA4, CNTNAP1, DMD, CDCP1, RIT2, TNFSF12, TCERG1, P2RX4, KCNE1, FBXO47, AHRR, STON1, UGT2A3, KLK5, ZBTB46, DKKL1, FXYD6, BMP6, LRRK1, WNK1, F2RL1, SPATS2L, SPOCK3, DSCR8, MAP2K5,
SIRAL1, TTLL12, CYFIP2, GRAMD2B, SLC7A1, FOCAD, ITGA8, SLC43A1, MEIS1, SULT6B1, USP49, APOBEC3H, EDN1, ZDHHC13, CDCP2, IL2RB, RAB22A, CSNK1E, CD101, RBBP5, CHRNB1, PDZRN3, AUH, C4BPA, BMP8A,
TSPAN11, POLDIP3, IFT74, SIPA1L2, NRP1, EXOSC3, SCCPDH, CDHR2, MICAL3, PFKFB3, BPIFC, FAM117A, MYO3A, FCAR, GALK2, STAT4, KRT74, COL6A4P2, IL10, MAGOH, NPVF, EDIL3, NTN4, SLC12A2, PLEKHA2,
PRKCZ, CD247, LGR4, VNN1, AKAP7, TRIM29, AIG1, LOC441167, MAN1C1, CENPF, DSEL, KLHL22, LSM11, ACSL1, MXRA7, ANKRD26, WDSUB1, PPIL2, ZNF460, RAB12, ATL2, IMPG1, TBPL1, HEBP1, VAT1L,
AOAH, TGM4, TGM5, SYNE3, MCM5, MSR1, STON1-GTF2A1L, MAP3K13, KCNS3, ENPP1, TNFAIP1, EVA1A, TRIM62, ADPRM, CENPH, CDH18, ATP8A2, SRI, TSHR, FGD4, PLPPR5, FLT4, HTR1E, UBAC2, RIMS3,
C4orf54, AP3D1, NCAM2, FRMD3, ONECUT3, HLA-C, RALGDS, RAPGEF4, TAFA1, DCP1B, IKBIP, AK8, CLYBL, VARS2, TNF, CAND2, DCLK2, OR5AU1, CLCN2, MAP3K21, KRT77, CFAP126, B9D2, GLRA1, LINC00536,
TGFB1, FMOD, ZNF180, DDIT4L, LINC00545, PHYKPL, MYO15A, DCDC2C, UNC79, ABCB1, ECE1, ETS1, ZNF385D, WWP2, PLCL2, GNAS, CFAP44, MTRF1, ARHGAP22, ABCF2, TENT2, CACNG5, KLF11, TRPV6, PDIA4,
NKD1, SMARCA2, SLC17A1, PTPN3, GHR, EML6, CDRT4, LOC100505776, KLHL1, ITIH5, ZW10, NKAIN1, DBX2, PRR29, GFPT2, DOT1L, SRP72, MMP24, ATP10A, CLCA2, ANKS6, PLPPR1, CD200, CRYZ, TMPRSS2,
CLIC5, DEFB125, C9orf40, ATP10B, SLCO1C1, TACC2, PROX1, MYH6, SNX31, BAG3, ARHGAP39, STK38L, AOC3, SLC27A2, DRICH1, DLG1, GP6, MAP2K6, GLCE, ASB15, YES1, ERCC1, CRTAM, MORN5, WRNIP1,
SEMA5B, DCUN1D3, SPAM1, C4orf51, WNT3, ESF1, METAP2, BIVM, EFL1, TECPR2, MYO1F, HERC2P10, TMEM63C, TUB, GABRR3, EPHB6, WDR43, ZBTB2, TBC1D5, PDGFRB, PPP4R1L, KCND3, ELOVL6, LRP5L, FOXN4,
SLC24A2, INSIG2, DNAH12
